OR8B2 (Homo sapiens): relations recorded in curated interaction databases

OR8B2 interacts with ZNF24 (BioGRID) [PMID 22939629].